Organism: Homo sapiens
Source: Biocyc, Enrichment Map gene sets

Genes (2):
FCSK FPGT

Pathway: GDP-L-fucose biosynthesis II (from L-fucose)
Identifier: PWY-6
